Cell type: Primitive streak, Kidney
Species: Homo sapiens
Database: singleCellBase
Papers: Generation of Human PSC-Derived Kidney Organoids with Patterned Nephron Segments and a De Novo Vascular Network
Tissue: Kidney

Markers, PMID 31303547 (2):
- TBXT (T-box transcription factor T)
- MIXL1 (Mix paired-like homeobox)
